# PMC4219743-pone.0111637.s001.xlsx-D DiffQ0 05common-Elements Only In miR-27 Up

Organism: Homo sapiens
Source: Enrichr library Rummagene signatures
Set type: gene sets mined from supplementary tables of open-access papers
Resource: https://rummagene.com/

Labelled up (297):
BCL11A SYT15B NCOR1 BMPR1A GRPEL2 XBP1 LAMA1 ASB13 RIF1 PARP9 NDC1 SALL1 ITIH4 IRF2BPL GOLGA7 GLI3 TBL2 MNDA ASNS SCN4A DUSP12 CLDND2 PPP1R15A ARRB2 RGMB
WBP11 SESN2 NME5 PLAC8L1 PSPH GSG1L PALB2 PTMS SLC6A9 SLC7A1 CYFIP2 NCAPD2 CYP2R1 BIVM SUPT16H BCCIP CKAP5 CSNK2A1 GATAD2B H4C15 SV2B KATNAL1 CCNB2 B3GAT1 ODF2
AARS1 HAX1 PRC1 MSI1 NFU1 ZCCHC18 PCLAF ANKRD49 RPS6KA2 BCL2 ZIC2 RTCA TOP2A PYHIN1 STYXL1 INHBE PLCB2 FHL2 GDF15 PKM CEP152 MRPL2 ALMS1 PABPC4 SOX21
KMT5A ALG13 RHNO1 RSL24D1 TMEM100 ATP6V0A2 RAI1 PTPDC1 NAXD PPP1CB TMPO SERTAD3 KIF4B TAF15 SORT1 CSE1L PHF19 PPWD1 H4C5 RPRD1A YARS1 UBA1 OGDH RRM2 VLDLR
CHAC1 EXOSC6 STXBP1 HMGB3 HOXC4 SLC25A24 WASHC5 FAM107B H1-10 WARS1 H1-0 SLC35B4 TFCP2 WSCD1 H4C6 TGDS ATAD2 TRAK1 MLLT10 LCMT2 H4C9 MTHFD2 TUT4 SYVN1 STC2
TMEM63B CCND2 TMEM268 SCLY MUTYH AGPS LRRFIP2 MYCN GATM TNRC6B TMSB15A NIBAN1 SLC20A1 LGALS1 ACTR3B H4C13 BCAR3 H3C13 SCML2 LIMS1 SYT15 EGR1 PCK2 PRRC2A CEBPB
UBLCP1 TICAM2 KCTD15 IQCK PYCR1 CYYR1 RARRES2 NUP98 SKP2 ARHGAP9 ACSBG1 TNFRSF10B H4C11 H3C14 ZNF644 SERTAD2 RPAIN SLC1A5 GART JAM3 HNRNPU OLIG2 ZNF32 LRCH2 SLC38A5
TNFRSF10A PPP1R16B EBAG9 RBBP8 ZBTB21 HOXB7 TRAPPC2 ZCCHC12 H4C14 ANTXR1 SSBP4 IFNGR2 RBL1 TRIB3 CNOT12 ADPRHL1 TNFRSF10C ERCC1 ATP2A2 RDH11 KIF4A TYMS SHMT2 DZIP1 SMAD3
STOX2 ANP32B SAE1 RTL6 XK SVEP1 LYN THOC6 H4C8 ASAP2 USP3 RPL3L CARS1 TMEM79 TMEM185A RDH12 H4C16 ASAP1 E2F2 COL9A1 AGPAT4 COX11 H3C2 PPIL1 AP3M2
DCLRE1A KLHL13 DHX33 DYNLT2B H4C3 KCTD20 CSTPP1 RWDD1 PSMC3IP PTPN13 CBX4 SSU72 SLC2A10 CCDC138 H4C1 H2AC25 H4C2 IDH1 TNFRSF10D H3C15 UBASH3B OPN3 PKNOX2 DDX21 PDLIM7
UBE2O HMGB2 ALKBH8 RGS16 NIN SOD2 TSEN15 CEBPG CTDSP1 ROR2 GTF2IRD1 NREP LRRC42 FRMD4A E2F5 AGO1 USP37 DCBLD2 LARP7 H4C4 METAP2 AKNA FOXO4 PHGDH BRCC3
STEEP1 PMM2 KNTC1 SRC CEP55 PML DHRS2 FZD8 SIK2 CALM1 CSNK2A2 AMOT OVGP1 NT5C3A H4C12 KIAA1191 CDK20 MTRR TBC1D31 CSNK2A3 RPRD2 ZCCHC8

Study: PMC4219743
